Organism: Mus musculus
Source: DoRothEA
Confidence scale: A (highest, curated) to E (lowest, predicted from motifs or co-expression)

Confidence A, negative mode of regulation (3):
- Cdk2 (cyclin dependent kinase 2)
- Dst (dystonin)
- Foxp3 (forkhead box P3)

Confidence A, positive mode of regulation (26):
Cd40 Tnfsf10 Ccl5 Ciita Ifit3b Psmb9 Trp53 Cxcl10 Il27 Il12a Irf2 Cybb Il15 Rigi Ifnb1 Tap2 Tap1 Ifit3 Il10 Socs1 Il12b Casp7 Il4 Eif2ak2 Il5
Ogn

Transcription factor: Irf1 (interferon regulatory factor 1)
